Organism: Mus musculus
Source: Gene Ontology annotations
Aspect: biological process
Evidence codes: IDA direct assay; ISO sequence orthology

Genes annotated directly (2):
- Fgf12 (fibroblast growth factor 12): involved in, ISO
- Agrn (agrin): involved in, IDA (occurs in cardiac muscle cell) PMID:19376779

GO term: negative regulation of sodium ion export across plasma membrane
Any process that stops, prevents or reduces the frequency, rate or extent of sodium ion export across the plasma membrane.
Identifier: GO:1903277
Synonyms: down regulation of sodium ion export from cell; down-regulation of sodium ion export from cell; downregulation of sodium ion export from cell; negative regulation of sodium ion export from cell
Parent terms: is a negative regulation of sodium ion transmembrane transport; is a regulation of sodium ion export across plasma membrane
Regulates: negatively regulates sodium ion export across plasma membrane
